Organism: Sus scrofa
Source: Gene Ontology annotations
Aspect: molecular function
Evidence codes: IBA biological aspect of ancestor; IEA electronic annotation; ISS sequence or structural similarity

Genes annotated directly (5):
- CACNA2D1: contributes to, IEA | enables, IBA
- CACNG2: enables, IEA; IBA
- CACNG4: contributes to, IEA | enables, IEA; IBA
- OPRM1 (opioid receptor mu 1): enables, ISS
- RYR1 (ryanodine receptor 1): enables, IEA; ISS

Genes annotated directly: enables, IBA (7):
- CACHD1 (cache domain containing 1)
- CACNA2D2
- CACNA2D3
- CACNG3
- CACNG5
- CACNG7
- CACNG8

Genes annotated directly: enables, IEA (19):
A0A8W4FKB8, CACNA1A, CACNA1B, CACNA1C, CACNA1D, CACNA1E, CACNA1F, CACNA1G, CACNA1H, CACNA1I, CACNA1S, CACNB1, CACNB2, CACNB3, CACNB4, CACNG1, CALHM1, CATSPER2, TPCN2

Genes annotated directly: enables, IBA; IEA (5):
CACNA2D4 CATSPER1 CATSPER3 TMC1 TMC2

Further genes annotated to more specific terms (2):
- TSPOAP1 (TSPO associated protein 1)
- DDX23 (DEAD-box helicase 23)

GO term: voltage-gated calcium channel activity
Enables the transmembrane transfer of a calcium ion by a voltage-gated channel. A voltage-gated channel is a channel whose open state is dependent on the voltage across the membrane in which it is embedded.
Identifier: GO:0005245
Synonyms: depolarization-activated voltage gated calcium channel activity; depolarization-activated voltage-gated calcium channel; depolarization-activated voltage-gated calcium channel activity; voltage gated calcium channel activity; voltage-dependent calcium channel activity; voltage-gated calcium ion channel activity
Parent terms: is a calcium channel activity; is a voltage-gated monoatomic cation channel activity
Child terms with annotated genes: high voltage-gated calcium channel activity (8); low voltage-gated calcium channel activity (7); voltage-gated calcium channel activity involved in cardiac muscle cell action potential (3); voltage-gated calcium channel activity involved in regulation of cytosolic calcium levels (2)
